microRNA set: basal dendrite
Species: Homo sapiens
Database: miEAA, miRPathDB GO Cellular component mature

microRNAs (1):
hsa-miR-30d-5p
